# intrahepatic cholestasis

Organism: Homo sapiens
Source: GenCC gene-disease validity submissions

Genes (1):
- LSR (lipolysis stimulated lipoprotein receptor): moderate (autosomal recessive, PanelApp Australia) PMID:30250217 PMID:32303357

Identifier: MONDO:0019072
